# FGFR4 ligand binding and activation

Organism: Homo sapiens
Source: miEAA, miRPathDB Reactome mature

microRNAs (4):
hsa-miR-140-5p hsa-miR-433-3p hsa-miR-483-3p hsa-miR-7109-3p
